fusion of virus membrane with host endosome membrane
Macaca mulatta, Gene Ontology annotations

Fusion of a virus membrane with a host endosome membrane. Occurs after internalization of the virus through the endosomal pathway, and results in release of the virus contents into the cell.

Identifier: GO:0039654
Synonyms: fusion of virus membrane with host endosomal membrane
Parent terms: is a membrane fusion involved in viral entry into host cell
Aspect: biological process
Evidence codes: IEA electronic annotation

Genes annotated directly (1):
- CTSL (cathepsin L): involved in, IEA
